Compounds and their targets, Probes & Drugs
Organism: Homo sapiens

PD169406: PREP (covalent; biochemical pActivity 5.96; cellular pActivity 5.96)
PD169396: PREP (covalent; biochemical pActivity 6.02; cellular pActivity 6.02)
PD169410: PREP (covalent; biochemical pActivity 6.0; cellular pActivity 6.0)
PD169414: PREP (covalent; biochemical pActivity 6.12; cellular pActivity 6.12)
PD138619: PREP (covalent; biochemical pActivity 6.15; cellular pActivity 5.8)
PD139956: PREP (covalent; biochemical pActivity 6.16; cellular pActivity 5.55)
PD169412: PREP (covalent; biochemical pActivity 6.45; cellular pActivity 6.45)
PD169398: PREP (covalent; biochemical pActivity 6.57; cellular pActivity 6.57)
PD169402: PREP (covalent; biochemical pActivity 6.68; cellular pActivity 6.68)
PD139522: PREP (covalent; biochemical pActivity 6.86; cellular pActivity 6.57)
PD139950: PREP (covalent; biochemical pActivity 7.02; cellular pActivity 6.62)
PD169400: PREP (covalent; biochemical pActivity 7.1; cellular pActivity 7.1)
PD169416: PREP (covalent; biochemical pActivity 7.31; cellular pActivity 7.31)
PD138615: PREP (covalent; biochemical pActivity 7.34)
CHEMBL2159748: PREP (covalent; biochemical pActivity 7.35; cellular pActivity 6.52)
PD169418: PREP (covalent; biochemical pActivity 7.36; cellular pActivity 7.36)
PD138617: PREP (covalent; biochemical pActivity 8.0)
PD169420: PREP (covalent; biochemical pActivity 8.05; cellular pActivity 8.05)
PD169404: PREP (covalent; biochemical pActivity 8.22; cellular pActivity 8.22)
PD139948: PREP (covalent; biochemical pActivity 8.23; cellular pActivity 7.62)
PD138616: PREP (covalent; biochemical pActivity 9.06)
PD008501: PREP (inhibitor)
S 17092: PREP (inhibitor; biochemical pActivity 8.8)
ARI-3531: PREP (inhibitor; biochemical pActivity 8.89)
PD194230: PREP (inhibitor; covalent)
PD195415: PREP (inhibitor; covalent)
PD139834: PREP (inhibitor; covalent; biochemical pActivity 7.59)
PD195413: PREP (inhibitor; covalent; biochemical pActivity 8.05)
KYP-2047: PREP (inhibitor; covalent; biochemical pActivity 9.03)
PD194228: PREP (inhibitor; covalent; biochemical pActivity 9.67)
JTP-4819: PREP (inhibitor; covalent; biochemical pActivity 9.7; cellular pActivity 10.22)
IPR-019: PREPL (biochemical pActivity 7.31); PREP (biochemical pActivity 7.31)
Perforin-IN-2: PRF1 (cellular pActivity 5.18)
compound 16 [PMID: 31525966]: PRF1 (inhibitor; biochemical pActivity 5.35; cellular pActivity 5.42)
AMPK-IN-4: PRKAA1 (biochemical pActivity 6.41); PRKAA2 (biochemical pActivity 6.85)
OSU-53: PRKAA1 (biochemical pActivity 6.52); PRKAB1 (biochemical pActivity 6.52); PRKAG1 (biochemical pActivity 6.52)
AMPK-IN-3: PRKAA1 (biochemical pActivity 6.97); KDR (biochemical pActivity 5.42); PRKAA2 (biochemical pActivity 7.22)
YLF-466D: PRKAA2 (biochemical pActivity 5.92); PRKAB1 (biochemical pActivity 5.92); PRKAG1 (biochemical pActivity 5.92)
A-769662: PRKAA2 (biochemical pActivity 6.1)
N-desethyl Sunitinib: PRKAA2 (biochemical pActivity 7.21); PRKAA1 (biochemical pActivity 6.74); KDR (biochemical pActivity 6.3)
